Transcription factor: ZNF91 (zinc finger protein 91)
Species: Homo sapiens
Database: ChEA3 tissue library, prostate
Content: genes co-expressed with the factor in samples of this tissue

Co-expressed genes (300):
ZNF708 ZNF737 USF3 ZNF43 ZNF253 ZNF606 TTC3 TET2 ZNF808 GCC2 NFAT5 WDFY3 ZNF493 ZKSCAN1 ZNF33B DPY19L3 ZNF451 ZNF254 TULP4 ZNF721 KRABD5 ZNF507 ZNF417 ZNF264 USP34
BLTP1 TNRC6B ZNF782 ZNF141 UBN2 SENP6 PHC3 RELCH INO80D LATS1 CCDC186 COBLL1 ZBTB37 GOLGB1 ZNF280D BRWD1 ZNF587 AFF1 ZNF780B ZNF528 ZNF431 MBD5 LONP2 CHD9 HOOK3
RP11-255H23.2 ZNF426 PCMTD1 ZFP14 MRTFB ZNF776 RC3H1 ARID2 VPS13C ZNF506 RALGAPA1 ZNF587B ZNF652 SBF2 ZBTB44 RANBP2 GK5 ZNF429 ZNF814 LPP AAK1 ZNF462 TAB3 PIAS2 CENPC
ZNF880 MED28 ZNF470 CHD6 BICRAL SLX4IP ZNF704 UTRN ZNF562 BPTF GOLGA4 ZNF33A ZNF320 SMAD4 SHPRH NAALADL2 ZNF790 ARID1B TRIP11 SMAD2 SYNJ2BP MYO9A ZNF407 SCAF8 LUZP2
NCOR1 PCCA GRK3 NOPCHAP1 BMPR2 ZNF586 CPLANE1 ZNF268 ZNF233 MPV17L KMT2C NKTR BIRC6 TIGD1 MAGI1 INTS6 ZNF621 PARD3B TRPS1 EIF2AK2 ZNF552 PHF3 NHLRC2 FBXL20 N4BP2L2
ZNF529 PIKFYVE STEAP2 AC010970.2 TMEM106B CRYBG3 MAML3 RP11-124L9.2 DNAJB14 POU5F2 BAZ2B MPDZ ZNF224 ATRX AFF4 ADGRV1 ZNF480 SAR1B MKLN1 MDM4 ALMS1 HELZ ZNF841 ZNF124 ERCC6L2
ZNF37A SECISBP2L FAM241A RPAP2 N4BP2 FAM111A ATF7IP HLA-DQA1 ZBTB20 TXLNGY RFX3 SMARCA2 DMXL1 MSI2 PLEKHA5 ZNF292 ARHGAP12 ZNF667 CTD-2245F17.3 RBM47 DDX17 ATXN7L1 ABCA5 ICA1L FSIP2
ELF2 FBXO25 SMG1 CFLAR FRK BLOC1S6 TFPI ANKRD36 ARHGEF38 MINDY2 BRAF KANSL1L RP11-274B21.1 ZNF160 CLASP2 LONRF2 ATG2B SYNRG TBCK NCOA2 ATP9B CCSER1 RP11-1023L17.1 CCDC125 AGO3
MAP3K2 RLIM PPP1R9A MIPOL1 SCAI CPEB4 AHI1 THUMPD1 NAIP ZSCAN30 PHACTR2 RGPD6 ZNF559 PUS7L NFIB UTY ATP11B NFIA EPC1 ESCO1 LRBA ZFYVE16 ZNF460 ARFGEF3 ZNF483
PDE3B NOTCH2NLA SPG11 ZNF677 AC092881.1 LRP2BP SNTB2 ZNF418 FARP1 TVP23C PDLIM5 CC2D2A ZNF559-ZNF177 NEDD4 ZNF549 PLEKHM3 RBM12B ZNF717 EXOSC6 ZDHHC21 KMT2E ALG13 USP9Y SPICE1 ASH1L
ZNF551 ZNF577 MTMR10 REL SORBS2 BICD1 ZNF891 KIAA0825 TCTN1 KPNA5 CREBRF ATP8A1 MON2 REV3L CCDC144BP SFT2D2 ZNF568 FBXL4 DOP1A LNPEP ATAD2B ZNF680 CARF EFCAB13 ATXN2
TEX9 ZNF844 LRRN3 RBL2 LRCH3 LRRTM2 PBOV1 ARL17B AP000769.1 SMG1P1 TNRC6A PATJ TC2N TLK1 ABI2 KAT6A TSHZ2 WDPCP MGA ATM ZNF445 SETBP1 ZNF793 MOB1B AC074141.3
